Organism: Homo sapiens
Source: Enrichr library Rare Diseases GeneRIF ARCHS4 Predictions
Set type: genes associated with a disease
Resource: https://www.ncbi.nlm.nih.gov/gene/about-generif

Genes (200):
FOSL2, PARP10, MCL1, CHST15, MAPKAPK2, EMILIN2, CXCL3, SLC2A6, APOL6, ADAM8, RHOG, ACSL1, ARHGAP27, HELZ2, IL27, SIRPA, CORO1A, NCF1C, SQOR, AMPD3, IRAK2, CLEC4E, ZC3H12A, MSC, THEMIS2,
LRP10, MPEG1, KLF13, HCK, FGR, IL10RA, MGAT1, BCL3, HLA-C, CD4, CCR5, FPR1, ACOD1, MYO1F, AOAH, CYP4F3, TAP1, LILRB3, IL10, NINJ1, HLA-E, ARAP1, PTAFR, CYTH1, IL1RN,
ARRB2, SUSD6, PARP12, NLRC5, OGFR, HCLS1, LRRC25, TMEM127, SECTM1, WAS, DPEP2, STK40, RELB, ADORA2A, TNFRSF10C, PRKCD, TCIRG1, APOBR, PFKFB3, CASP5, GBP2, MX2, TLR4, N4BP1, SPI1,
OASL, PLEKHO2, CD274, PIK3AP1, SMAP2, IRF7, CTSS, NAMPT, PIK3R5, PPP1R18, CTDSP1, TNFRSF14, ARHGAP30, CCL3L3, SLC43A2, SIGLEC1, FMNL1, SLC15A3, NCF2, RNF149, OGFRL1, NCF1B, NADK, IER3, ICAM1,
SIGLEC9, TRIM25, IRF9, CCR1, CFP, GMIP, SERPINB2, MMP19, MOB3C, TLR2, GPR132, TLR8, RPS6KA1, LCP2, BCL6, RASSF5, CEBPB, MYD88, STX11, DHX58, NFKB1, TNFRSF1B, KDM6B, GPR84, ZNFX1,
EFHD2, CSF2RB, IRF1, IL1B, LITAF, RNF19B, PILRA, HLA-A, IGF2R, CDC42SE1, ARHGAP45, IL4R, LGALS9, IL17RA, MAP2K3, GRN, DENND5A, TRAF1, ADGRE2, CCRL2, SOD2, IL13RA1, SRC, PIM3, ADGRE5,
LILRA6, TNIP1, TICAM1, C5AR1, TGFB1, CXCL8, UNC93B1, TYMP, GPSM3, VASP, RIPK1, NFKB2, TOM1, SPSB1, ITGAX, IFIT3, LAPTM5, AP5B1, TNFAIP2, MAN2B1, ELL, NCF1, SUN2, MYO9B, GRAMD1A,
AQP9, SOCS3, VSIR, GNAI2, ISY1-RAB43, SELPLG, ZDHHC18, LILRB2, ELF4, CYTH4, NOD2, PTGS2, OSCAR, ABTB1, NFAM1, STAT6, PLAUR, FCGRT, VNN1, EHD1, SLAMF7, LYN, IFNGR2, SBNO2, VAV1

Gene set: Late acute graft versus host disease
